# AT1G19000 (part 1 of 4)

Organism: Arabidopsis thaliana
Source: AGRIS AtRegNet

DAP-seq targets, PMID 27203113 (9662):
SQP2, EB1C, AT3G04000, AT2G19460, ADK1, MED19A, HSP17.6II, AT5G53750, AT2G06420, Cand6, AT1G58320, VAD1, AT1G12590, AT5G06805, AT1G20720, WNK2, RCA, AT1G27110, AT1G23650, BST1, AT1G76400, TBL28, NHX2, APX6, AT3G08930,
UBP14, SYTB, AT1G12938, AT5G03830, MEE12, NRT2:1, AT2G10420, AT1G28140, AT4G05580, AT5G32605, HIPP22, AT3G43870, AT1G18610, AT3G16560, AT3G58930, AT4G31040, PGIP2, AT3G44060, ZYP1a, AT4G23720, AT5G42203, AT4G35120, AT2G42720, AT5G09310, AT3G15935,
AT2G28507, AT5G28141, AT2G12646, AT5G48340, AT5G21110, NAC038, AT1G24130, AT5G34623, BZO1, RPP5, AT4G01516, 3BETAHSD/D1, CARAB-AK-LYS, SmD3, CYP94C1, AT4G19070, AT5G11710, emb2410, AT5G28053, AT1G29730, AT2G41730, AT1G30720, AT3G46186, PLPB, ABCG1,
ABCB14, TRM25, AT3G09850, AT4G05071, AT1G77460, AT4G28150, AT3G47530, AT2G39805, MSRB5, AT5G32628, AT1G71866, AT4G09560, AT1G68845, TKPR2, AT3G04854, AT5G14260, AT5G01110, AtSPO22, HYL1, AT3G42380, AT5G10700, AT5G53451, AT4G39600, CSD3, AT5G06540,
SCRL28, AGL15, AT5G46600, GA2OX2, AT3G57590, CSP41A, PLAT1, AT3G28530, AT2G42180, AT1G62095, AT4G07713, AT5G21940, PHT1;2, ALDH6B2, IRE1-1, ARGAH2, AT4G19006, AT5G05960, AT5G46890, AT1G37090, SAP18, MPK20, AT1G48100, DGK6, EMB1865,
SCL21, AT3G42710, SCAMP4, PIP2B, G6PD2, TLP1, AT5G35860, AT2G01300, GSTU21, AT1G44890, AT5G54970, AT1G54840, UBC4, AT3G55573, ROT4, AT5G65015, AT4G04190, BPM1, AT2G36970, RALFL18, AT2G03460, AT4G34560, AT5G57400, SDHAF2, AT5G44572,
RLP6, AT5G49215, XIJ, ABCG10, AT1G16450, AT4G36210, AT5G44575, AT4G08032, AT3G20890, AT2G06840, MYB120, TI1, AT2G30060, AT5G58120, HPR, AT1G31130, FBA5, AT1G02960, AT1G11730, UCC1, AT1G64540, AT1G37057, AT1G36770, AT4G18950, AT4G11190,
FAF2, ADC2, ABA4, HSP60-3A, AT5G42965, RHF2A, AT1G21370, bZIP3, RD20, HCF152, AT5G59385, AT3G14670, AT2G17880, AT1G46192, AT3G24110, AAE18, UBP1, AT4G25170, AT5G64395, KT5, AT2G35390, CAX9, GPDHC1, AT5G48970, AT1G64010,
AT5G58787, AT4G24370, PBRP, HMA1, WTF9, AT3G42794, AT4G16220, AT1G03660, AT4G03873, AT5G08320, AT5G66430, AGL46, SAM-2, HBT, AT5G28405, ORC4, AT3G24093, AT5G18600, TBL6, AT5G23850, AT5G35430, AT4G09649, MYB28, AT1G11360, AT1G70885,
AT2G37110, AT4G33180, AT3G55140, ROXY1, AT2G42150, AT2G35880, ZFP4, AT1G21830, AT3G62000, AT2G33509, AT1G37999, P1R1, AT5G26622, AT4G38070, AT5G22100, AT4G01610, AT4G04398, AT3G27895, AT5G12260, AT1G33055, HR3, AT3G48390, INT2, AT4G19200, PRT1,
LINC3, OPT8, AT4G15470, AT4G28397, AT4G00905, AT1G21730, AT3G06868, HB52, AT5G06700, AT4G01897, EMB2024, HUB1, AT4G02540, HTB9, AT2G16016, AT5G33070, MSRA5, AT1G80880, AT4G39672, AT1G05660, APR1, APK, AT2G12440, AT5G09711, CRF2,
AT3G44630, AT1G30180, AT4G10130, AT1G66310, ARF10, AVP1, AT2G06870, AT2G36632, AT5G61610, CHL, TDX, AT1G15320, AT5G35680, TAF6B, AT3G05525, PTAC16, AT3G43158, Tudor1, LCR29, AT5G25820, PHB3, AT3G18060, AT2G06000, AT3G33205, AT3G49710,
AT3G03620, SCL8, DRP3B, AT2G25030, XERICO, AT2G27770, AT2G46380, ABIL2, AT5G20225, AT3G19340, AT5G61970, AT3G49270, AT4G01460, emb1967, AT2G06720, AT4G08765, NGA1, AT2G07110, AT2G16190, AT5G07770, CLS, bZIP58, PAP15, AT2G06045, HSP90.1,
HO4, CSLC04, AT1G31660, BRG1, AT5G44450, AT2G46662, AT4G38790, ZCW7, PEX11B, AT4G26990, AT3G22470, AT2G20930, KT1, DTX35, AT4G06501, AT4G10910, NIP5;1, AT1G34047, PRL1, AT1G35614, AT5G58510, AT5G32436, AT3G11930, AT1G31960, CYP79C1,
AT5G37840, AT4G06569, AT5G32433, MC6, AT3G42719, DOGT1, AT1G42500, AT2G25400, AT5G20810, AT2G18840, PTR5, STY17, AT1G21020, RRA2, AT1G66360, AT5G18360, AT1G60020, AT1G56220, AT5G35604, AT3G21000, DCL2, LAS1, CAD1, AT3G51150, AT4G19239,
WRKY57, AT3G05390, AT3G13940, AT3G49960, AT5G51140, AT1G71450, AT2G45300, AT1G71250, AT3G53080, AT2G16380, MEE3, LBD14, AT2G11400, ASPG1, AT3G06435, AT1G06070, DAL1, AT5G37740, AGP5, AT5G45960, AT5G34780, AT3G53330, AT3G32897, AGP4, AIL6,
AGL82, AT3G52350, AT2G48100, GLYI4, HCS2, AT5G33175, BGAL15, AT1G74150, ATG8C, AT4G00500, AT1G24256, AT1G58248, BKI1, AT4G13575, AT3G61700, AT4G02180, AT1G18810, RGP2, AT4G34035, AT4G39470, EGY3, AT4G13730, AT4G36090, AT5G50230, AT1G47320,
STOP1, TPR12, REF4, AT2G10450, ARI16, AT3G12850, AT5G38393, EXGT-A3, LHCA3, AT2G03330, AT5G52180, AT2G39950, AT3G13062, AT2G02590, AT3G30867, AT1G13650, MIR169b, AT4G10596, AT1G23230, EXPA21, AT2G07570, AT2G11190, AT2G13480, TAFII15, FTRA1,
TET15, AT3G28450, AT5G47570, ftsh4, HEME2, PRP40A, TRM14, AT2G11015, AT2G31018, AT3G30170, IAA32, ABCG38, AT4G08280, CDF1, ARG1, AT4G04547, AT5G35555, AT4G06692, ATJ1, AT5G35180, CRT3, AT2G18620, AT1G06149, RPA2, AT4G07605,
AT2G15340, AT1G34070, AT1G24220, SKIP3, AT3G25870, AT1G31110, AT4G31620, AT1G03700, AT4G28430, emb1796, AT5G35575, AT1G15610, AT5G16567, AT1G45000, AT1G61660, EMB3114, AT1G70040, AT1G75400, AT3G58390, P4H13, AT5G37550, AT1G14315, KCO2, AT2G04770, XIH,
ILR3, GAPC1, AT1G08890, AT3G12350, AT1G53010, ATCHR12, AT4G36580, AT3G01310, LBD39, CIL, AT5G23480, SNOR77, CRT1b, FBR12, RALFL11, AT4G29654, MCM4, PYD4, AT1G35050, AT2G41580, AT3G51710, BGLU1, AT5G52890, ATB BETA, AT2G47550,
SADHU3-1, AT1G24040, AT2G05430, KDR, RAD50, LCR68, AT1G76640, AT4G09630, AT3G03855, ACR5, AT4G24350, AT1G10900, AT3G24360, EMB2756, MP, ECIP1, AT3G56480, PMD2, AT3G58950, AT4G23820, BGLU11, ProT3, AT4G18920, AT2G27700, AT5G24460,
PUP2, EIN2, RAB8C, AT3G11450, CPSF100, NAS1, AT5G49420, AT4G38370, AT1G60913, CPFTSY, AT3G01850, AT2G37950, MEKK3, AT1G64250, AT2G05970, AT1G66190, PME5, AT5G13070, AT4G09070, AT2G26340, SOS4, AT4G05616, SULTR4;1, RIP3, UBA1,
LCR23, AT1G53770, AT1G18720, AT1G67800, CP33, AT5G58400, AT4G10603, AT4G03825, AT4G33100, AT4G09875, HOT5, AT3G58570, AT1G73040, AT3G49350, AT5G28076, AT5G55520, AT1G11210, AT5G28520, CRR1, AT1G65870, PEX1, AT3G22550, PRIN2, AT1G62660, GATL6,
AT5G59945, AT5G44470, AT1G45234, AT2G42660, AT3G49450, STT3B, KNAT3, EMB2296, AT3G48410, EBF2, AT1G58235, CTC1, AGP21, AT2G19050, AT5G37790, AT3G28710, AT5G04320, AT3G29515, BPC2, GRXS13, AT5G40630, AT3G08610, AT2G24960, AT1G13010, AT5G28200,
AT3G50710, AT5G41810, FZR2, RBP47C', AT5G02080, SPP1, AT2G33710, AT3G43580, MIND, AT5G41490, AT2G11020, AT5G04810, AT2G33845, VAG2, AT2G16019, CESA10, AT5G06865, RUS2, PP2C74, WRKY58, MIR773a, RGE1, CCOAMT, AT1G72550, AT4G18500,
AT4G30010, AT1G14600, CLE19, AT5G61390, AT3G23245, TSK, ECT10, AT1G26930, WAVE5, AT3G42791, AT1G06980, AT2G25910, MYBL2, AT4G04315, AT3G10430, HT1, RLP51, AT4G03732, AT2G22900, AT1G23980, AT2G35080, FUT11, BAP2, AT4G08028, PPa3,
AT4G34810, AT4G11750, HB5, AT1G07100, DJ1C, RBL2, AT3G62730, AT3G60380, AT5G46870, AT5G35965, AT5G41750, MYB20, AT4G20450, SDE3, AT5G34945, AT2G27130, AT1G80990, AT5G49665, AT2G17920, AT3G54500, AT3G42798, AT5G04380, EXPA13, MIOX4, APM1,
ATPMEPCRD, AT1G36980, AT1G70420, AT1G03620, WRKY17, BSK5, AT3G07260, AT5G59330, AT4G03835, AT4G14815, AT5G50760, PATL1, AT2G45600, AT5G29053, AT2G13510, AT4G17840, AT1G59725, PMAT2, CYP71B12, AT2G21290, AT3G26340, AT1G32880, bHLH121, AT5G45490, AT5G54150,
AGK2, ATMDAR2, AT5G62370, MPK16, MRH6, AT1G04900, AT5G36990, AT4G12870, AT5G62340, AT1G50400, NAC019, AT1G16840, AT1G65570, CYC3B, LCR20, AT3G62530, AT3G03150, SP1L4, ATE1, ERF71, AT1G78750, AT1G13448, AT3G22570, MYB98, GPAT3,
AT2G15440, DTA4, AT4G07460, AT5G12450, AT2G13118, scpl30, XDH2, scpl41, AT1G63600, AT3G30590, AT5G08480, AT5G25080, AT1G14590, AT3G47190, TTN7, AT3G56760, AT1G76600, CHY1, AT1G48330, DXPS1, EXPA6, AT4G06697, AT4G13160, AT3G42557, RSU1,
AT2G19340, AT4G26920, AT1G42310, AT1G49550, AT1G29660, AT2G30710, AT4G24780, GONST4, AT5G07170, AT1G48250, AT1G06580, AGD6, AT2G10860, CER10, AT4G23610, AT1G64100, AT1G42635, AT5G56160, AT4G22980, RFI2, AT1G50380, AT5G35200, PNT1, AT1G37007, AT3G18760,
AT2G13240, AT4G17713, AT2G10260, AT2G17960, AT1G33785, AT5G06560, AT3G23950, AT2G03821, AT3G59110, FQR1, AT5G03837, EDA10, AT5G58375, PFA-DSP5, AT5G60270, AT1G51560, AT2G16385, CLPR1, AT1G06440, TTL2, AT5G23910, AT2G28330, AT1G55030, MMT, VPS2.2,
AT5G53840, AT4G12915, AT1G50650, UMAMIT8, AT1G55470, AT2G18750, AT2G42130, AT4G16745, AT1G29270, AT4G20365, UMAMIT30, AT3G43835, AT3G29769, HB18, AT2G21188, AT2G17305, AT3G11950, AT4G17250, AT2G04180, AT1G13230, XTH2, AT2G04720, AT5G21100, AT4G39860, PUP6,
ABCG13, HAT9, AT2G35795, AT5G24915, RUB3, AT4G32670, AT3G20541, AT5G48860, AT1G61710, SOT18, FLK, MEE20, PGLP2, LHCB5, AT5G58575, AT4G18850, AT3G44326, BBX21, PI4K GAMMA 7, AT4G06572, AOX1D, AT2G38695, UTR6, AT5G67550, TAP46,
AT1G61090, AT3G05415, AT5G35930, DOT4, AT4G07458, AT1G13195, AT5G36223, SAPX, PRK4, AT1G53430, AT3G28370, AT3G44470, AT4G24750, SMZ, BRL1, AT1G25300, AT5G03450, ITN1, AT2G41745, AT3G54440, NUDT18, SAR1, AT1G02620, AT5G56430, ILR2,
TES, AT5G06360, AT5G36200, AT2G10500, TBL5, AT4G08395, MIR395e, AT2G31810, AT4G22753, PREP2, AT5G53070, ATAF2, AT2G12420, ELC, AT1G56390, MYB84, AT2G27940, RTFL10, UTR1, AT3G11460, AT5G34925, SCRM2, AT3G48235, AT1G66720, AT1G56620,
AT2G12408, AT3G07140, AT5G57887, AT3G59210, AT1G01225, AT1G71870, AT3G10350, MYB61, CYP708A1, AT3G17890, AT3G33148, FAD5, AT1G36920, AT1G26130, SQE3, CYP84A4, AT5G35495, PSB28, WAVH1, RST1, AT5G49130, AT3G32028, AT1G48290, AT2G17033, AT5G45290,
AT5G17795, AT1G26762, AT4G34330, AT3G28190, PSD, BRCC36A, AT3G08810, AT1G78930, AT3G43910, AT3G11870, AT1G22120, AT4G19500, AT3G25660, AT5G62780, RABG1, AT5G49210, TPR7, GH9B1, ABCG7, CLE25, NIP2, AT5G49840, AT3G48960, AT2G27160, XERO1,
AT3G50190, AT3G22980, AT2G07530, AT1G27930, AT3G49050, AT1G68140, AT4G14342, FLA21, AT5G46010, PSBX, AT1G42410, AT1G68500, BGAL7, MRD1, AT3G43352, MLO2, AT5G02520, AT5G29890, AT1G71090, AT5G57123, AT5G23170, ECI1, BGLU12, AT1G29951, SCPL45,
ZIP10, NTL, AT2G05160, AT1G50950, AT2G06922, AT1G63790, AT3G61310, CDPK19, AT5G35890, AT3G42996, AT4G21630, AT5G35608, AT5G10320, SK11, AT4G15715, AT3G29970, AT2G10253, AT1G73780, AT5G19270, AT4G32560, AT2G16000, AT2G14180, RABE1b, AT3G05670, ROPGEF11,
AT3G46630, AT5G59960, AT2G24830, TRB2, LTP3, AT1G21835, KCS16, NG1, GSTU12, ECT2, AT2G07090, AT3G63460, LDL3, AT1G07380, AT3G17430, AT5G55650, AT3G19480, RTFL8, GH9A4, AT1G77700, AT5G40300, CHR5, ATSDI1, ATG3, AT5G56865,
AT4G37020, AT5G12920, AT2G31862, AT3G23510, IPP1, PHS1, NAC074, ATB' BETA, AT5G40450, AT3G28915, AT1G09310, ERD14, AT3G16350, AT1G10865, RPS2, AGF2, AT1G02890, WRKY38, AT5G55505, AT3G28958, SIP1, OEP16-3, RLP56, AT2G23020, AT5G02160,
AT5G08305, PDE337, AT5G34560, U6-29, AT4G22790, RPT2, FU, AT5G50290, CAMBP25, mtHsc70-1, AT1G23880, AT4G31875, RR1, AT1G23160, AT1G43575, AT3G63095, AT5G42740, AT2G13363, AT1G77960, ROD1, RPS18C, AT5G05220, AT5G44290, RR3, NAC1,
AT1G06420, AT5G38365, OS9, SSP4b, CHUP1, AT3G05560, AT2G39855, AT5G52540, PS2, AT5G56690, AT3G44330, AT3G45490, IQD22, AT3G03890, AT3G59020, LYK5, AT2G03630, UBQ1, SR30, MAA3, AT5G04920, AT2G04220, ICK1, GTG1, AT1G36936,
AT1G03230, ROC2, AT5G64110, AL4, ARL, AT4G01455, CYP71A15, AT5G62865, AT4G10200, AT4G29360, EMB1006, AT1G31900, AT4G06594, AT5G43640, AT3G43070, AT1G22550, AT4G07515, AT1G60560, PLP6, AT4G05510, ICE1, AT1G43600, AT1G17160, AT1G80640, HB21,
AT4G06492, TRM26, AUR2, SYP111, AT3G47850, AT3G32240, AT1G02150, IPT9, AT5G63170, GH9B13, AT2G06450, AT5G17440, AT5G33280, AT2G32788, ALMT1, AT5G11470, AT2G30690, PIRL4, AT3G32180, AXR4, AT5G03775, AT4G17310, AT5G28143, AT2G14600, PFA-DSP2,
AT3G21960, AT2G28600, ZIP7, CW9, AT3G12830, PTR6, AT1G70000, UBC32, AT4G26770, TT2, EIL1, AT1G23150, AT2G05390, QWRF4, GH9C3, AT4G06599, AT1G42150, AT2G17060, AT2G20400, AT3G32975, BS14A, AT4G08107, NHX1, AT2G11168, EXO70C2,
ZFHD1, AT3G29615, AT2G15380, AT2G01810, ELP, IPT2, AT1G64035, AT3G30310, BZIP60, AT4G31075, SDG20, AT4G30690, HWI1, CRY1, AT1G20230, AT3G05625, LAC10, EHD2, AT3G20650, AT2G37000, PDX1.1, AT4G36808, PP2-A7, XTH8, AT5G45650,
AT1G34545, IAA14, UBQ10, AT1G36620, AT4G02660, AT3G43436, AT1G64360, ASB1, AT5G15050, PLDALPHA1, AT4G11030, AT5G28710, AT1G18780, AT5G47860, AT3G14431, NDT1, AT5G41109, PUB17, AT1G51380, AT1G52565, NIH, PEX7, HAT2, AT5G47510, AT4G03140,
AT2G26030, AT1G41835, AT3G04721, AT4G04296, ICK6, AT4G28450, AT3G54190, AT1G52130, AT2G05690, AT3G46270, AT5G36010, PORA, NAP57, AT2G18162, ZPR4, AT3G59300, AT1G27040, AT2G03660, AT5G30428, AT5G61820, UBP11, AT3G02890, AT3G16850, AT2G41840, AT4G06571,
AT1G19860, AT5G35076, AT3G23270, AT5G17510, AT2G07730, AT1G13470, AT1G35870, AT1G71070, AT3G28980, TAFII59, AT5G35046, AT5G65250, AT2G04790, AT5G07020, AT1G31850, AT3G13525, AT3G50651, AT4G04480, DCL4, AT2G16592, AT4G01935, AT2G40050, AT2G23530, UBP13, AT5G62280,
TLP-3, MEE25, PPX2, AT1G11925, AT1G26710, AT4G27380, AT5G22590, AT3G12030, AT4G18970, AT5G33306, BI1, AT1G69790, AT3G03360, AT3G02200, AT5G48650, UKL3, FUT13, LIP2, AT1G31530, AT3G44400, AT3G13760, AT1G80130, AT5G38386, AT5G65207, AT4G07495,
AT1G80140, AT4G05631, AT2G24880, GH9B6, AT5G26617, AT5G37170, AT1G36450, AT1G55050, AT3G44716, RBR1, AT2G24700, AT4G08570, AT5G28929, AT3G31340, AT5G23510, AT1G76910, MIPS3, AT1G03370, AT3G58820, UBC36, NFD2, BBX26, CXE13, AT1G11960, CLE27,
AT3G44700, GALK, AT1G09460, LTP5, AT1G80780, AT1G26620, AT4G03920, LCR69, AT1G67900, AT5G52990, PAB3, AT2G31090, AT3G32930, AT5G37120, AT2G28590, AT3G42810, AT1G60000, AT4G10190, CYCA3;2, AT5G50450, AT1G68526, AT5G56325, CDF3, WRKY62, AT5G28085,
ABCB9, AT2G24330, AT1G72480, AT5G35910, DRT112, AT4G05575, MPK19, PKT3, AT3G31005, LCR73, AT3G43622, TZP, AT4G39810, AT4G14930, RLP4, PGSIP1, AT3G23645, AT1G06060, AT4G04635, AT2G14060, AXR1, AT1G80000, AT1G49000, AT2G01050, AT5G32520,
BOP1, AT2G37730, APT1, AT1G75370, AT5G57580, ANK, AT2G48030, AT1G02575, AT3G50990, AT1G23200, AT5G32678, AT1G67470, SULTR3;4, GAUT11, AT1G79120, AT4G32000, LHCA1, AT1G07700, AT3G42052, AT5G07505, MEE13, AT2G43120, PBB1, AT5G35607, GSTU16,
AT2G14280, AT2G44730, TT12, AT3G45990, AT5G28820, CTF7, FIB4, AT2G02490, PSK1, AT4G33890, PP2-B5, AT2G31215, AT5G18740, AT2G31218, AT3G21140, AT2G22270, TPS9, AT1G32040, AT5G56350, AT4G04145, SAHH2, AT5G24205, AT4G30410, MYB122, AT3G27968,
MBD02, AT4G10201, GulLO3, AT4G27340, AT2G40420, AT1G43195, AT1G61542, AT2G12560, AT5G41320, AT3G42090, AT3G49640, MYB62, RBP1, AT5G40340, RBL1, LUP1, AT3G29725, GATA15, AT1G49200, RGP5, MYB95, AT1G79529, HAOX1, UMAMIT13, AT5G26670,
SCR, ARABIDILLO-1, FAF4, AT5G57610, AT4G23530, AT1G12451, AT2G09388, CYP71B25, AT1G44080, AT3G58030, AT5G35756, AP3, AT1G34320, AT3G05830, SBP1, AT5G39540, AT3G42148, AT5G34920, LOX3, NAC082, CPNIFS, TRM11, GPX1, G6PD5, AT3G60590,
AT5G60140, AT5G44582, AT1G07702, AT4G03870, AT5G13917, AT5G26130, AT2G43180, AT1G24440, GUS1, PSAT1, AT3G43722, AT1G61795, HDG11, MIR172b, RDUF1, AT3G53365, AT1G07040, FMO GS-OX3, AT1G03730, ORP2A, Hsp70b, AT1G65090, AT2G36053, NPR3, AT1G35190,
NQR, AT2G22941, AT1G66235, CSN5A, BGLU22, AT4G12130, AT3G12940, AT1G52620, AT3G44215, AT1G53400, AT4G08750, MUS81, IRE, NTMC2T5.2, AT3G24210, AT3G57570, CYP89A6, MIRO1, AT2G16420, AT2G40910, AT5G30207, CPN20, AT5G50175, AT2G14793, AT2G43620,
AT2G03950, AT1G48490, AT5G54880, AT5G23955, AT5G65925, AT1G07750, GATA19, AT3G26560, AGL99, AT5G35356, AT4G23730, AT2G24760, AT3G57160, AT3G24612, NAC6, VIP1, AT2G04360, AT1G65483, PFA-DSP1, AT5G33398, LCR49, MYB32, ADR1-L3, AT5G53830, LPD1,
SDH2-2, AT4G08078, AT5G20030, AT3G24715, MHX, AT2G37478, P4H5, GNL2, AT2G16225, AT2G16900, AT5G28662, ATL15, AT5G19900, NCED4, AT1G21080, AT1G61540, AT3G12420, AT5G31122, AT5G27603, AT1G70010, AT2G44820, AT3G46400, NAC061, PAE1, AT3G42656,
AT3G20610, AT3G24450, GGPS2, AT2G11290, UBP22, AT2G25200, PRSL1, ORP3C, AT3G31940, HLECRK, AT1G13608, AT1G01150, AT4G13918, AT5G27505, AT1G69110, LHCB2.2, UBL5, CIP1, AT1G48598, AT1G19835, AT1G66450, AT4G03827, AT1G78865, AT4G05500, AT4G22530,
AT5G09876, AT3G24600, AT3G03040, AT5G04090, PUM9, YUC3, AT2G06570, AT2G40802, AT2G02260, AT2G22360, PBP1, AT1G48570, AT1G03457, AT3G42255, BGLU21, AFB5, AT2G05530, GDU2, EDA39, AT5G27220, PSAD-1, AT1G67060, OCT2, AT5G42470, AT3G54290,
ARA1, AT3G51020, AT2G43470, AT3G62336, AT1G45010, AT1G28120, AT1G42130, AT4G27740, AT1G02360, sks16, GRF1, AT1G16480, AT1G22960, AT5G39580, AT3G42200, HB23, AT1G21770, TRP1, AT2G07740, AT1G50050, AT2G24950, RUG3, AT5G37875, RMA2, THFS,
AT2G27980, AT5G57710, MK, AT4G24710, AT1G54500, BON1, ZAT11, AMK2, AT3G15010, GA2OX8, AT3G19470, CIPK17, AT1G27670, AT4G37030, AT5G48500, AT4G07944, JAZ7, AT3G18450, XI-I, AT3G54802, AT1G21780, AT2G42640, AT3G09032, AT5G06634, RLP24,
AT4G27560, PI-4KBETA2, FLR1, ENP, PDK1, AT2G29679, AT3G11150, emb1417, ZIP4, AT2G05370, AT1G36970, AT2G38465, IPS1, AT1G05930, AT5G18630, AT5G13970, AT1G21738, AT5G52810, AT1G29480, AT5G66150, CYCD1;1, AT1G41860, AT3G57940, AT3G01690, AT3G56370,
MYB56, AT3G01326, UMAMIT17, AT1G41760, DOT2, HDG8, AT4G33840, AT2G31940, AT1G23100, ALC, AT2G36700, AT3G15220, AT2G16365, RABA4E, AT5G28527, AT1G20970, AT4G37250, AT2G07320, AT4G29548, AT5G11730, VPS2.1, GAUT10, AT5G45472, AT2G23330, AT3G48440,
IPT1, AT1G58390, ATBETAFRUCT4, AT2G23440, AT1G15010, HA8, AT2G11530, MYB14, AT5G11490, AT1G03220, AT1G55650, PRPS20, AT2G11830, AT5G44050, MAD1, AT2G40360, AT1G03920, AT3G33009, AT1G18830, AT3G43675, AT3G28500, AT1G71950, AT3G22104, AT5G03330, RUL1,
PUB15, AT5G44530, AT4G08053, ETG1, CML30, AT5G28890, OLI2, GATA9, AT2G28030, AT2G02520, Tic22-IV, AT4G10870, LARP6b, AT5G57480, AT1G61080, ICME-LIKE1, LecRK-I.9, HFR1, TCP17, AT2G19890, MRU1, EMB3142, GGP3, AT4G18440, AT3G13150,
AT1G61575, HB-7, AT3G44450, MYB76, AT4G13611, B70, HAM1, AT2G06930, AT2G05590, AT3G04310, AT1G73480, AT1G36305, AT1G60995, RXW8, AT1G59740, AT3G19663, AT5G57250, AT5G31314, AT1G67480, ACAT2, EMB2773, AT1G62310, AT2G06912, AT4G03570, 5PTASE11,
MIR846, AT5G52010, AT3G20790, AT1G66110, AT5G55800, AT3G20720, AT5G58020, GATA1, AT4G10620, AT5G62240, MPL1, ATB' ALPHA, AT2G27740, AT1G76820, DIC2, AT4G17512, ZFP2, LIP1, AT3G28510, AT1G36840, DUO3, AT2G24395, RLP43, LTA3, AT4G07933,
AT1G49990, AT4G38825, AT4G11380, AT4G00270, AT1G28307, AT5G51970, AT2G05810, AT1G24095, AT5G19473, SUC7, GAS41, AT2G29180, AT2G32470, CXXS2, EMB2730, CLE40, LOX5, AT5G28560, AT2G10020, AT5G49600, AT1G35830, AT1G14686, AT2G13422, NOF1, AT2G25687,
AT1G64405, PEX19-2, SULTR2;1, AT5G24352, AT2G15770, AT1G30690, AT4G17080, AT2G05400, RABB1C, AT3G45253, AT5G30102, TSA1, AT2G41475, AT1G36520, AT4G29960, AT1G29060, PUM4, AT1G73430, ML4, AT1G51130, AT1G63730, AT1G22040, AT1G26220, AT1G15650, IBR10,
AT5G38344, AT5G14510, FHY1, AT1G64572, AT5G54790, AT3G60090, SIG2, NIT4, AT5G13340, ARI7, CDA1, AT3G45525, AT2G06500, AT5G48590, AT1G30150, AT3G07070, AT1G35820, AT5G11027, AT1G76770, SRC2, AT3G44580, NIT2, MIR413, AT4G24480, AT1G35535,
bHLH38, AT5G28235, AT5G10060, AT3G42850, AT3G13990, AT1G50732, AT1G70518, AT1G17640, AT3G61300, AT3G07280, BNQ2, AT2G27500, AT2G07020, AT1G43835, AT4G01330, AT1G49980, AT3G22560, AT5G38390, AT3G04600, DIM1A, AT2G14630, DEL2, AT4G02317, AT5G65030, AT1G42003,
AT1G79060, AT5G50900, AT3G04250, PFL, AT5G08520, AT5G41761, AT4G01960, EXO70B2, ACS2, AT2G14040, AT2G04210, AT4G29760, AT4G12600, AT2G06040, AT3G23620, AT4G00238, UMAMIT20, AT3G04330, AT3G19520, AT4G09146, LSM8, PAP14, AT4G06496, AT4G09452, SGS3,
AT3G51990, AT1G69160, CEF, AT2G13470, RLP5, AT1G76280, AT1G08310, SULTR1;1, ATOEP16-2, AT4G16680, RGLG3, AT1G64107, AT5G61620, RTL1, AT4G05583, NIK3, AT1G50730, AT3G43425, AT1G41775, FBH1, GSTU10, ARAD1, AT5G31511, MAP70-5, AT1G43660,
GSNAP, AT5G49000, AT5G22720, AT1G67820, CYP38, SESA1, AT5G17650, AT5G46900, emb1220, INT4, AT4G15563, AT3G53640, AT1G73920, AT5G65615, AT1G80630, ATI2, AT5MAT, AT1G35570, AT3G16780, KDTA, AT1G07660, TBL2, IKU1, AT5G35425, AT1G65352,
AT1G74320, AT2G14590, AT4G10470, GSTU5, SKIP2, AT1G77200, WPP3, AT1G69910, AT1G58561, AT2G33855, AT1G34560, DOX1, AT2G12685, AT3G28216, CUL3B, AT2G37290, AT1G60060, NFD4, AT4G19550, CHAL, AT4G32272, AT4G05460, ZFP5, AT5G28641, AT5G52055,
RBCS1A, AT5G17630, AT4G17780, AT2G10250, AT5G44040, AT1G51730, KRP2, AT1G67310, IAR4, AT4G23580, AT3G24180, AT1G13970, AT4G00985, CAX1, AT1G34590, AT3G51230, AT5G09270, AT2G23390, SUVH1, SYNC3, AT1G34041, TUB9, ZIF1, AT5G49945, AT4G09700,
AT1G48610, BOP2, GALS2, AT3G10910, SAD2, AT1G42050, MIR395a, MGP2, CLE44, AT5G43800, GN, AT4G13620, MAF4, AT2G06430, AT5G32471, AT1G47300, AT2G04066, TBL23, AT2G32360, AT1G66300, AT2G05090, MYB24, AT1G01310, AT5G12110, AT3G62950,
AT4G08652, AT1G70400, AT1G02670, AT1G03010, PNC2, AT4G06718, AT1G19230, AT3G53668, AT5G65740, SCAB1, AT1G51805, GAMMA-VPE, MIR778, HIPP20, AT5G07310, TRY, AT4G37860, AT2G19870, FAO3, AT5G14850, AT5G10680, AT1G78550, WIH3, AT3G12540, AT1G26190,
AT5G36226, ACS11, UMAMIT42, NAC102, OFP3, RD21A, AT4G28703, AT3G58560, PFD6, PUR7, BSM, AT2G26790, AT4G08114, AT1G66900, AT2G30650, ACR3, AT4G08115, AT2G34315, ULT1, AT4G07770, FAB1C, RTM2, AT1G57720, APG8H, AT4G16935,
AT1G55960, AT5G27400, AT1G53025, AT3G03330, AT3G49765, ESC, THM1, HRS1, AT2G24205, AT3G28580, AT2G34350, TCP16, MKK4, AT5G29031, RMA3, MPK5, APT2, AT3G25260, MCM5, AT1G17090, AT1G15790, AT4G08485, AT4G31355, AT1G64385, GL3,
AT4G08520, ftsh9, AT3G61100, GSL11, AT1G68568, AT5G40910, AT3G57370, FDM5, AT5G40040, UGT85A3, ATRER1A, AT1G75760, IDL3, HMGA, MTO1, AT5G44940, IDD14, AT1G04230, AT1G64195, AT2G01460, CSLG1, AT5G13250, GolS6, SDC, AT4G14980,
PGM2, AT1G70270, EMB2754, JRG21, AT4G06565, AT2G11851, AT5G43822, AT2G33400, AT3G33103, AT4G32350, AT3G48940, AT2G03040, UBC35, AT5G46720, MIR156e, MYB73, AT1G10657, AT5G47900, AT2G26270, AT4G03635, CLPP3, GC5, MIR867, KLCR3, AT2G41410,
AT5G60150, AT5G58030, SMC5, AT5G46060, AT5G45570, bHLH34, AT4G18150, bZIP2, AT1G19200, CYP86C1, RPT4A, AT4G10320, MKK10, DEG15, AT2G10430, AT3G30390, AT4G02733, HDA18, AT3G30320, AT1G14220, AT3G31373, TBL42, AT5G15240, AT2G17610, AT1G16260,
BGLU32, AT2G11166, MYB118, AT1G21630, FBA7, AT5G35069, OMR1, UBP5, AGL12, AT2G24696, AT1G72200, AT3G43315, AT3G07810, AT2G10605, AUR1, DMR6, AT3G30845, AT3G62422, AT2G42960, AT2G07590, AT1G03502, AT4G29490, AT4G08670, AT3G32031, AT3G31312,
HCS1, AT3G32036, AT3G07340, AT1G47946, HSP17.6A, AT5G40060, DMT2, UGT73D1, AT4G29950, AT1G60150, NRPB7, AT2G37750, AT4G16748, PME38, AT5G35413, ZPR3, BGLU31, TED4, AT3G21770, AT5G25550, AT1G22700, SK12, AT5G48760, AT4G21820, AT1G19040,
MYB6, ACS, SHM4, RUP1, AT4G10500, AT3G30391, ACR10, AT2G34160, PRHA, AT5G28765, AT5G11070, PAC1, AT2G41550, ABCC6, AT4G16150, NUDT7, AT4G36850, TOP1ALPHA, AT4G03965, AT5G26360, AT4G39795, AT2G42190, AT5G14860, AT3G61028, AT4G04760,
AT3G44240, PNG1, AT2G12855, ABCG25, AT3G10190, AT1G28530, AT1G65820, AT2G47670, AT5G60570, NADK1, AT3G31945, SUFE2, ARR3, AT3G33528, AT4G04380, FAF3, LHCB2.1, AT2G11240, AT1G17490, VPS9A, AT5G16453, CRK42, PSF1, AT3G55550, TRM18,
AT2G46375, UPL1, AT3G53310, AT5G66950, AT5G27390, AT2G19100, AT3G29776, AT1G68905, AT3G13433, AT1G09680, LGT8, UPB1, MIR172d, UBQ12, CPL2, AT4G06613, BGLU41, AT2G22320, PRPL35, AT-HSFB2B, AT5G53770, AT5G47480, GulLO2, AT4G12950, AT4G16490,
AT4G22850, AT4G04170, AT1G48750, AT5G44585, AT2G12600, AT1G43760, AT2G26135, LCR37, AT2G07240, AT4G14330, AT2G30530, ATU2AF35A, AT5G39955, IAR1, AT3G30405, AT5G13980, AT3G10290, ACHT5, AT4G15860, AT1G20910, AT5G40945, AT4G02425, BCDH BETA1, AT5G33420, AT3G16190,
AT4G03038, AT1G08530, OTP43, AT1G09750, TRM13, PTL, AT4G14905, AT3G07950, AT5G06050, AT1G02990, AT1G56710, DHNAT1, MYB27, AT5G14720, AT3G12460, AT1G68980, AT2G11940, CRK39, AT4G24060, AT5G41620, HPT1, SWI3C, AT1G35660, KCS9, RABG3E
